Disease: distal arthrogryposis
Species: Saccharomyces cerevisiae S288C
Database: Alliance of Genome Resources disease annotations
Description: A muscle tissue disease characterized by congenital joint contractures of hand and feet.
Identifier: DOID:0050646
Synonyms: distal arthrogryposis multiplex congenita
Parent terms: is a arthrogryposis multiplex congenita; is a muscle tissue disease
Child terms with annotated genes: distal arthrogryposis type 1 (2); distal arthrogryposis type 7 (1); Freeman-Sheldon syndrome (1); X-linked spinal muscular atrophy 2 (1); Distal Arthrogryposis Type 2 (2)
Evidence codes: IEA electronic annotation

Associated genes (2):
- MYO1 (myosin 1): implicated via orthology, IEA based on Mhc (Dme)
- TPM1 (tropomyosin TPM1): implicated via orthology, IEA based on TPM2 (Hsa)

Further genes annotated to more specific terms (1):
UBA1
